MRKI-28
Homo sapiens, Probes & Drugs

Targets (6):
- CDK8 (cyclin dependent kinase 8): biochemical pActivity 5.7
- CDK7 (cyclin dependent kinase 7): biochemical pActivity 5.6
- RORC (RAR related orphan receptor C): biochemical pActivity 4.6
- SMN1 (survival of motor neuron 1, telomeric): biochemical pActivity 5.0
- CDK9 (cyclin dependent kinase 9): biochemical pActivity 6.9
- CSNK2A1 (casein kinase 2 alpha 1): biochemical pActivity 5.35
